cellular response to dithiothreitol
Canis lupus familiaris, Gene Ontology annotations

Any process that results in a change in state or activity of a cell (in terms of movement, secretion, enzyme production, gene expression, etc.) as a result of a dithiothreitol stimulus.

Identifier: GO:0072721
Synonyms: cellular response to 1,4-dithiothreitol; cellular response to DTT
Parent terms: is a response to dithiothreitol; is a cellular response to oxygen-containing compound
Aspect: biological process
Evidence codes: IEA electronic annotation

Genes annotated directly (1):
- CERS1 (ceramide synthase 1): involved in, IEA
